positive regulation of branching involved in lung morphogenesis
Homo sapiens, Gene Ontology annotations

Any process that increases the rate, frequency, or extent of the process in which a highly ordered sequence of patterning events generates the branched structures of the lung, consisting of reiterated combinations of bud outgrowth, elongation, and dichotomous subdivision of terminal units.

Identifier: GO:0061047
Parent terms: is a positive regulation of multicellular organismal process; is a regulation of branching involved in lung morphogenesis; is a positive regulation of morphogenesis of an epithelium
Regulates: positively regulates epithelial tube branching involved in lung morphogenesis
Aspect: biological process
Evidence codes: IEA electronic annotation; ISS sequence or structural similarity

Genes annotated directly (1):
- BMP4 (bone morphogenetic protein 4): involved in, ISS; IEA
